Organism: Caenorhabditis elegans
Source: WormEnrichr library Coexpression Predicted GO Molecular Function 2018
Set type: genes predicted for the term from their co-expression with genes already linked to it

Genes (76):
ani-1, ani-2, apc-1, ari-1.4, athp-2, bmk-1, cdk-11.1, cep-1, chs-1, cku-70, clk-2, cyk-4, dcr-1, dna-2, dog-1, drsh-1, dscc-1, eri-1, exo-1, F52C6.3, F56D2.2, fan-1, fcd-2, gld-3, glh-2,
glh-3, glp-1, hda-6, him-1, hira-1, icp-1, ima-1, K12D12.5, klp-19, lex-1, lin-35, lin-54, mcm-10, mes-4, met-2, mre-11, msh-2, msh-5, msh-6, mtr-4, mut-7, nmy-2, npp-10, npp-14, npp-16,
orc-1, pash-1, pig-1, plk-1, pold-1, pole-1, rad-50, rcor-1, rga-3, rrf-3, rtel-1, scc-1, sep-1, sin-3, slx-1, smgl-2, spd-2, such-1, tbcd-1, tim-1, wago-1, wee-1.3, wrn-1, ythc-2, zen-4,
zyg-9

Set: DNA polymerase activity (GO:0034061)
